Disease: chronic kidney disease
Species: Homo sapiens
Database: Alliance of Genome Resources disease annotations
Description: A kidney failure that is characterized by the gradual loss of kidney function, present for a minimum of 3 months. CKD is classified based on cause, glomerular filtration rate (GFR) category (G2-G5), and albuminuria category (A1-A3).
Identifier: DOID:784
Synonyms: chronic kidney diseases; chronic kidney insufficiencies; chronic kidney insufficiency; chronic renal disease; chronic renal diseases; chronic renal failure
Parent terms: is a kidney failure
Child terms with annotated genes: end stage renal disease (147)
Evidence codes: IAGP association of genotype and phenotype; IDA direct assay; IEA electronic annotation; IEP expression pattern

Associated genes (67):
- SLC34A1 (solute carrier family 34 member 1): marker via orthology, IEA based on Slc34a1 (Rno) | implicated, IAGP PMID:20383146
- HAVCR1 (hepatitis A virus cellular receptor 1): marker via orthology, IEA based on Havcr1 (Rno)
- PTGER4 (prostaglandin E receptor 4): implicated via orthology, IEA based on Ptger4 (Rno)
- DGAT1 (diacylglycerol O-acyltransferase 1): marker via orthology, IEA based on Dgat1 (Rno)
- IL1RN (interleukin 1 receptor antagonist): marker, IEP PMID:23024164 | implicated, IAGP PMID:22795294
- PCSK2 (proprotein convertase subtilisin/kexin type 2): implicated via orthology, IEA based on Pcsk2 (Rno)
- LEPR (leptin receptor): implicated via orthology, IEA based on Lepr (Rno)
- SALL1 (spalt like transcription factor 1): marker, IEP PMID:33298161
- MFN1 (mitofusin 1): marker via orthology, IEA based on Mfn1 (Rno)
- SLC9A3 (solute carrier family 9 member A3): implicated via orthology, IEA based on Slc9a3 (Rno)
- VCAM1 (vascular cell adhesion molecule 1): marker via orthology, IEA based on Vcam1 (Rno) | marker, IEP PMID:21111939
- INSR (insulin receptor): implicated via orthology, IEA based on Insr (Rno)
- FIS1 (fission, mitochondrial 1): marker via orthology, IEA based on Fis1 (Rno)
- TERT (telomerase reverse transcriptase): implicated via orthology, IEA based on Tert (Rno)
- PTH (parathyroid hormone): marker via orthology, IEA based on Pth (Rno) | implicated, IDA PMID:23467111 | marker, IEP PMID:23528898
- PTGER2 (prostaglandin E receptor 2): implicated via orthology, IEA based on Ptger2 (Rno)
- WT1 (WT1 transcription factor): marker, IEP PMID:33298161
- CPB2 (carboxypeptidase B2): implicated, IAGP PMID:19056482
- FGF23 (fibroblast growth factor 23): marker via orthology, IEA based on Fgf23 (Rno)
- CBR1 (carbonyl reductase 1): marker via orthology, IEA based on Cbr1 (Rno)
- SLC46A1 (solute carrier family 46 member 1): marker via orthology, IEA based on Slc46a1 (Rno)
- XDH (xanthine dehydrogenase): implicated, IAGP PMID:18712049 | implicated via orthology, IEA based on Xdh (Rno)
- FGF21 (fibroblast growth factor 21): marker, IEP PMID:22494291
- MTHFR (methylenetetrahydrofolate reductase): implicated, IAGP PMID:23595572
- DGAT2 (diacylglycerol O-acyltransferase 2): marker via orthology, IEA based on Dgat2 (Rno)
- ERMP1 (endoplasmic reticulum metallopeptidase 1): implicated via orthology, IEA based on Ermp1 (Mmu)
- AZGP1 (alpha-2-glycoprotein 1, zinc-binding): marker, IEP PMID:23423258 | marker via orthology, IEA based on Azgp1 (Rno)
- SLC19A1 (solute carrier family 19 member 1): marker via orthology, IEA based on Slc19a1 (Rno)
- HMGCR (3-hydroxy-3-methylglutaryl-CoA reductase): marker via orthology, IEA based on Hmgcr (Rno)
- GP1BA (glycoprotein Ib platelet subunit alpha): marker, IEP PMID:11314805
- NR4A1 (nuclear receptor subfamily 4 group A member 1): implicated via orthology, IEA based on Nr4a1 (Rno)
- AGTR2 (angiotensin II receptor type 2): implicated via orthology, IEA based on Agtr2 (Rno)
- SIX2 (SIX homeobox 2): marker, IEP PMID:33298161
- DNM1L (dynamin 1L): marker via orthology, IEA based on Dnm1l (Rno)
- VWF (von Willebrand factor): marker, IEP PMID:19110358
- KLK1 (kallikrein 1): implicated, IAGP PMID:15086490
- KL (klotho): marker via orthology, IEA based on Kl (Rno) | marker, IEP PMID:21115613
- AKAP12 (A-kinase anchoring protein 12): implicated, IAGP PMID:19724895
- OPA1 (OPA1 mitochondrial dynamin like GTPase): marker via orthology, IEA based on Opa1 (Rno)
- SHH (sonic hedgehog signaling molecule): marker via orthology, IEA based on Shh (Rno)
- GPX1 (glutathione peroxidase 1): implicated, IDA PMID:15954914; IAGP PMID:31924810
- NPPB (natriuretic peptide B): marker, IEP PMID:23725445
- MAP3K7 (mitogen-activated protein kinase kinase kinase 7): marker via orthology, IEA based on Map3k7 (Rno)
- RNLS (renalase, FAD dependent amine oxidase): marker via orthology, IEA based on Rnls (Rno)
- CLU (clusterin): marker via orthology, IEA based on Clu (Rno)
- NOS3 (nitric oxide synthase 3): marker via orthology, IEA based on Nos3 (Rno)
- MAS1 (MAS1 proto-oncogene, G protein-coupled receptor): marker via orthology, IEA based on Mas1 (Rno)
- APOC3 (apolipoprotein C3): implicated, IDA PMID:21297177 | marker, IEP PMID:21829457
- NQO1 (NAD(P)H quinone dehydrogenase 1): implicated via orthology, IEA based on Nqo1 (Rno)
- HP (haptoglobin): marker via orthology, IEA based on Hp (Rno)
- NFE2L2 (NFE2 like bZIP transcription factor 2): marker via orthology, IEA based on Nfe2l2 (Rno)
- IL1B (interleukin 1 beta): marker, IEP PMID:22398717 | implicated via orthology, IEA based on Il1b (Rno) | implicated, IDA PMID:22613545; IAGP PMID:22795294
- SYNPO (synaptopodin): marker, IEP PMID:33298161
- GRP (gastrin releasing peptide): marker via orthology, IEA based on Grp (Rno)
- COL6A3 (collagen type VI alpha 3 chain): implicated, IAGP PMID:30226566
- SLC19A3 (solute carrier family 19 member 3): marker via orthology, IEA based on Slc19a3 (Rno)
- HPR (haptoglobin-related protein): marker via orthology, IEA based on Hp (Rno)
- SLC19A2 (solute carrier family 19 member 2): marker via orthology, IEA based on Slc19a2 (Rno)
- POSTN (periostin): marker, IEP PMID:22403621; IEP PMID:22167593
- RBP4 (retinol binding protein 4): marker, IEP PMID:21817822
- PAX2 (paired box 2): marker, IEP PMID:33298161
- TLR9 (toll like receptor 9): implicated, IAGP PMID:21908957
- AGTR1 (angiotensin II receptor type 1): implicated, IAGP PMID:12832734 | implicated via orthology, IEA based on Agtr1a (Rno)
- APOA4 (apolipoprotein A4): marker, IEP PMID:21569504
- AGER (advanced glycosylation end-product specific receptor): implicated, IAGP PMID:23593165; IAGP PMID:20185929; IAGP PMID:20353610; 1 more | marker, IEP PMID:21822023
- NPPA (natriuretic peptide A): marker, IEP PMID:19052536
- RTN3 (reticulon 3): implicated via orthology, IEA based on Rtn3 (Mmu)

Shown not to apply (1):
- MYH9 (myosin heavy chain 9)

Further genes annotated to more specific terms (130):
PLAU ACAT1 ARG2 COL4A4 CYP3A4 CD40 MMP3 F2 CYBA PLAUR SOAT2 TNFRSF1A SERPINE1 CAT APOA1 SLC9A5 BECN1 F5 GCKR GHRL CYP1A1 CSF1 CRP CTLA4 IL20
PPARG ABCA1 GTPBP4 CCL2 NOS1 APOC2 NGF TNFRSF1B CD2AP FABP2 MYH9 CYBB SCARB1 MMP1 KEAP1 LCN2 ZMIZ1 MBL2 ADIPOQ IRS1 COL3A1 COL4A3 FABP1 LIPC UCP2
MSC DRD1 NAT1 NAT2 GSR MPO CCL3 BDKRB1 EPOR CHGA SREBF2 GLO1 ADIPOR2 ALB CASR SCAP ENPP1 PGF PLA2G7 SLC22A2 DDC LCAT ABCC3 CD40LG APOE
ADRB2 ABCB1 MMP10 HAMP CYP2C18 FCGR2B MLXIPL THBD BGLAP INSIG2 GSTM1 ICAM1 LPL ABCC2 MMP2 ABCG1 FGB BNIP3 BCL2 TNF EDN1 CYP3A43 CFB COL1A1 CCL5
ITGB3 ITGA8 TNFRSF11B TLR4 MTOR C6 CXCR1 CPT1A CYP2C8 TLR2 DRD2 IL1A LPIN1 SCAF1 CCR5 NPHS1 RELA OLR1 TGFB1 LEP FN1 CYP3A5 LRP2 NPPC RETN
GSTT1 ADIPOR1 CXCR2 ACE NR3C1
